# Balo disease

Organism: Homo sapiens
Source: Enrichr library Rare Diseases AutoRIF ARCHS4 Predictions
Set type: genes associated with a disease
Resource: https://amp.pharm.mssm.edu/geneshot/

Genes (200):
MAOB, AHCYL1, HEPN1, SPARCL1, IRAG1, ASPNAT, FGF1, XPO6, PADI2, PLXNB3, MAP1A, CERCAM, GLUD1, PPP3R1, SLC4A4, GRINA, SPTAN1, RASSF4, CNP, FAIM2, TPPP, KIAA0513, LRP4, LMTK1, ERMN,
LRRC8A, SCARA3, APOE, PLEKHM2, TLR8, ACSL1, C4A, MAPK4, GTF2IP4, MAPK8IP1, RALGDS, RASSF2, NCF2, NACC2, GPRC5B, MOG, ARF3, ARL8A, FMNL2, IGF2R, PLEKHB1, OGFRL1, FLOT1, MXD1, AQP4,
MCL1, SEC14L2, ZCCHC24, BAALC, FBXL5, TTYH2, RAB31, TLR2, GABBR1, CLU, RASL10A, PACSIN2, CRYAB, ARHGEF25, S100B, ATP1B2, FAM168A, SLC6A1, TNK2, ALDH4A1, TFE3, TECPR2, TNR, GDI1, PHC2,
CYP4F3, MLC1, PICALM, GLUL, PLP1, NADK, DYSF, HTRA1, MYRF, PTGDS, TLR1, CR1, IQSEC1, ADCY8, PROK2, AGT, FBXO2, SIRPA, METRN, SLC1A3, SEPTIN8, KCNJ9, LRIG1, HAPLN2, TLR4,
CLIP2, APLNR, PMP2, GPR37L1, FAM181B, FPR2, C4B, ACAP3, ITPK1, PSD2, MOBP, SEPTIN4, LAMP2, ADORA1, MTSS2, MTURN, BCAN, WBP2, TNFRSF10C, BCL6, SCD5, NAMPT, DENND5A, SORL1, LRP10,
VNN2, OLFM2, ABR, P2RY13, MAG, DGCR2, ADGRB1, KCNJ10, POGLUT2P1, ITM2B, IDS, ABAT, TSC22D4, CERS1, FPR1, ATP1A2, PCDHGC3, PAQR6, ITM2C, RNF149, PRNP, SLC1A2, PRR18, DDR1, ITPKB,
VNN1, CAMKK2, GPM6B, CDC50A, LRRK2, CARNS1, OLIG1, MBP, GAS7, CHST15, GPX2, ABCA2, GDF1, COLGALT2, AQP9, LYNX1, NDRG2, TMEM235, ADCYAP1R1, PREX1, OLIG2, ARHGEF4, THRA, SYT11, AQP1,
TJP2, C1QL1, MEGF9, MNDA, PNPLA6, ETNPPL, TRIM47, QKI, CDC42EP4, CLEC4D, DAAM2, ARAP1, DNAJB2, DTNA, LGI3, CSPG5, HCN2, SOX8, GFAP, CADM4, SERPINA3, RHOB, SLC25A18, MINK1, GLT1D1
